Organism: Homo sapiens
Source: Enrichr library Rare Diseases GeneRIF Gene Lists
Set type: genes associated with a disease
Resource: https://www.ncbi.nlm.nih.gov/gene/about-generif

Genes (11):
GCM2 CGA FAM111A STX16 GNA11 GATA3 AP2S1 HNF4A STIM1 GNAS CASR

Gene set: Hypocalcemia autosomal dominant
